microRNA set: secalciferol 1-monooxygenase activity (GO:0062185)
Species: Homo sapiens
Database: miEAA, GO Annotations indirect mature

microRNAs (20):
hsa-miR-31-5p hsa-miR-6882-3p hsa-miR-5681a hsa-miR-34b-5p hsa-miR-6758-5p hsa-miR-1827 hsa-miR-449c-5p hsa-miR-6894-3p hsa-miR-16-5p hsa-miR-1178-5p hsa-miR-4311 hsa-miR-4290 hsa-miR-26b-5p hsa-miR-1292-5p hsa-miR-548au-3p hsa-miR-8059 hsa-miR-6856-5p hsa-miR-18a-3p hsa-miR-2682-5p hsa-miR-4471
